Gene list: PMC5485992 F2
Species: Homo sapiens
Database: Enrichr library PFOCR Pathways 2023
Study: PMC5485992
Set type: genes read from a pathway figure of a published paper
Resource: https://pfocr.wikipathways.org/

Genes (10):
GCLM, APP, TFAM, BDNF, FGFR1, IRS1, NQO1, MTOR, IDE, PRX
